Organism: Candida parapsilosis CDC317
Source: Gene Ontology annotations
Aspect: biological process
Evidence codes: IEA electronic annotation

Genes annotated directly (1):
- CDC42 (Rho family GTPase): acts upstream of or within, IEA

Further genes annotated to more specific terms (10):
- BCY1 (cAMP-dependent protein kinase regulatory subunit)
- CDC28 (cyclin-dependent serine/threonine-protein kinase)
- CDC5 (polo kinase)
- CPAR2_103760 (serine/threonine protein kinase)
- CPAR2_702230 (Ran guanyl-nucleotide exchange factor)
- HOG1 (mitogen-activated protein kinase)
- RAS1 (Ras family GTPase)
- RNA1 (GTPase-activating protein)
- SHA3 (putative serine/threonine protein kinase)
- TPK2 (cAMP-dependent protein kinase catalytic subunit)

GO term: regulation of intracellular protein transport
Any process that modulates the frequency, rate or extent of the directed movement of proteins within cells.
Identifier: GO:0033157
Parent terms: is a regulation of intracellular transport; is a regulation of protein transport
Regulates: regulates intracellular protein transport
Child terms with annotated genes: regulation of protein import into nucleus (4); regulation of protein export from nucleus (6); positive regulation of intracellular protein transport (9); negative regulation of intracellular protein transport (1)
